microRNA set: protein refolding
Species: Homo sapiens
Database: miEAA, miRPathDB GO Biological process mature

microRNAs (5):
- hsa-miR-16-5p
- hsa-miR-25-3p
- hsa-miR-331-3p
- hsa-miR-615-3p
- hsa-miR-6788-3p
